mesonephric tubule development
Canis lupus familiaris, Gene Ontology annotations

The progression of a mesonephric tubule over time, from its initial formation to the mature structure. A mesonephric tubule is an epithelial tube that is part of the mesonephros.

Identifier: GO:0072164
Parent terms: is a tube development; is a mesonephric epithelium development
Child terms with annotated genes: ureteric bud development (26); anterior mesonephric tubule development (1); posterior mesonephric tubule development (1); mesonephric tubule morphogenesis (15); mesonephric duct development (3)
Aspect: biological process
Evidence codes: IEA electronic annotation

Genes annotated directly (1):
- PKD2 (polycystin 2, transient receptor potential cation channel): involved in, IEA

Further genes annotated to more specific terms (25):
NOG, WNT11, FGF1, HS3ST3A1, LHX1, CALB1, CER1, BMP7, BMP4, KIF26B, GPC3, OSR1, PAX8, LOC489516, SMAD7, SMAD5, GATA3, GDNF, FOXJ1, GREM1, TGFB1, WT1, SMAD6, SFRP1, CRLF1
